# GATA3 (GATA binding protein 3)

Organism: Homo sapiens
Source: ChEA3 tissue library, adipose
Content: genes co-expressed with the factor in samples of this tissue

Co-expressed genes (300):
RBP4, TLE2, MGLL, ADRA2A, ZNF385A, RARRES2, MARCHF2, ZNF541, KLF14, EPB41L1, QDPR, CALB2, MMP28, VEGFB, ATP6V0E2, MYEOV, STK40, COQ8A, PPP1R1A, ACBD4, EPHX1, ARHGEF40, AGPAT2, MYOC, ALDH5A1,
PYROXD2, PNMA8B, INPP5K, DGAT1, CDKN1C, CPNE2, BTBD6, TESK1, ITPK1, YBX2, MMP24OS, PALM, HOXC12, DMTN, OCEL1, CHCHD10, ASPNAT, RBPMS2, CLEC14A, GPX4, TLE5, APLNR, TRARG1, USF2, SYNGR2,
BOK, AK2, MT-CO2, LIPE, RHOXF1, SNN, AVP, TNFSF12, SLC2A8, NHERF2, FAM178B, NXNL1, ICAM2, FAH, RNPEPL1, NATD1, GJA4, TINAGL1, PNPLA2, SLC2A4RG, SH2D3C, GPX1, CYB5R3, TCF15, PGCKA1,
ACAT1, DHRS3, SLC7A10, AVPR2, DAB2IP, PYGL, ZBTB7B, ECH1, MTARC1, GSTK1, MAPRE3, MAOB, TMEM143, ALDOC, TMIE, CEBPA, SLC29A1, GLYAT, GDPD5, FBXW4, PLAAT3, SLC29A4, TSPAN15, HSPB7, RMDN3,
CMTM8, PLPP1, CYSTM1, LYL1, SELENOW, ECRG4, COX7A1, CRYAB, MYH14, ESAM, ECHDC3, IDH3A, URAD, RASSF10, PYGM, MEOX1, POLR2E, ALAD, AIFM2, IRX6, HSPA12B, DEFB132, CTIF, TRIM8, TJP2,
GPR146, ADIRF, SOD3, DECR2, COX4I2, RAMP2, APBB1IP, ATP5PF, NMB, ORMDL3, C1QTNF4, GYS2, REPIN1, DEFB103A, DEFB103B, SPNS2, DHRS12, POMC, RASIP1, KANK3, ZBTB46, ST3GAL6, PCDH12, MCAM, PDGFB,
SDR39U1, MUM1, CST3, CCM2L, PIGZ, UNC119, PNPLA4, S100A1, SYCE1L, RTN3, WNT11, MT-ATP6, MGST2, FLOT1, MMP15, PVALEF, ARL8A, PRR5, RDH5, MSRA, RNF167, G0S2, GIMAP1, FAM89A, SSC4D,
STRADB, HSPA12A, PTP4A3, HIBADH, CA4, DDAH2, KIF26A, ACOT4, RAMP3, RNF208, ABCG8, NDUFB7, CDH5, ADCY5, RXRA, TMEM88, MT-ND3, CCDC92, LRP5, FADS3, ZNF358, NMUR1, C2CD4C, CCDC107, NDN,
NMNAT3, PRKACA, SSU72, BLCAP, FAM241B, AGPAT3, EHD2, POLR2J, BCAM, CIMAP1D, TCF7L1, SYVN1, TUBA8, OLFM2, CKB, PNMA6A, COMMD7, SSBP3, MT-ATP8, LAMB3, ABHD14B, RP11-388K12.3, CYP3A4, HINT2, TBC1D17,
CLEC2L, CBLN1, RNF130, MMRN2, SNCG, ECHS1, BCL6B, HSPB2-C11orf52, GRAMD4, ESYT1, SYNPO, SCARF1, CIMIP2B, SOX7, CSN1S1, GPRC5C, RAB6B, CLEC3B, RAB11B, TMEM221, CTD-2290P7.1, KIF25, LFNG, SIGIRR, KAZN,
AQP1, HLA-F, S100B, SAA2, TFE3, MOB2, GPI, FATE1, DOCK6, HSPB6, PLVAP, TMEM205, INF2, ADGRL1, KLHDC7A, AKT2, JUP, JAG2, NAPA, SLC25A28, CITED4, MAPK3, FOXS1, MT-CO1, HECTD3,
CLDN5, ANGPTL8, MYO1C, TCIM, CBFA2T3, SMDT1, BCL7B, GPIHBP1, SCN4B, NDUFA8, HORMAD2, FAM228A, OXT, MT-ND4L, ANXA11, GTF3A, SOX18, GLI4, MT-ND2, ATP8B4, PKN3, TYSND1, IQSEC3, CTA-242H14.1, CISD3
